# HLA-B specific inhibitory MHC class I receptor activity

Organism: Macaca mulatta
Source: Gene Ontology annotations
Aspect: molecular function
Evidence codes: ISS sequence or structural similarity

Combining with a MHC class I molecule of the HLA-B subclass to mediate signaling that inhibits activation of a lymphocyte.

Genes annotated directly (1):
- LILRB1 (leukocyte immunoglobulin like receptor B1): enables, ISS

Identifier: GO:0030109
Parent terms: is a inhibitory MHC class I receptor activity
